RNLS (Homo sapiens): relations recorded in curated interaction databases

RNLS interacts with ACTB (IntAct) [PMID 30456273]; ANXA2 (IntAct) [PMID 30456273]; ATP2B4 (IntAct) [PMID 25906147]; CALML5 (IntAct) [PMID 30456273]; CASP14 (IntAct) [PMID 30456273]; CSTA (IntAct) [PMID 30456273]; CWF19L2 (IntAct) [PMID 30456273]; DCD (IntAct) [PMID 30456273]; DENND5B (IntAct) [PMID 30456273]; DSP (IntAct) [PMID 30456273]; FAM107A (BioGRID) [PMID 28604741]; FLG (IntAct) [PMID 30456273]; GAPDH (IntAct) [PMID 30456273]; H1-4 (IntAct) [PMID 30456273]; H2AC4 (IntAct) [PMID 30456273]; H2AC8 (IntAct) [PMID 30456273]; H4C1 (IntAct) [PMID 30456273]; H4C11 (IntAct) [PMID 30456273]; H4C12 (IntAct) [PMID 30456273]; H4C13 (IntAct) [PMID 30456273]; H4C14 (IntAct) [PMID 30456273]; H4C15 (IntAct) [PMID 30456273]; H4C16 (IntAct) [PMID 30456273]; H4C2 (IntAct) [PMID 30456273]; H4C3 (IntAct) [PMID 30456273].
RNLS interacts with H4C4 (IntAct) [PMID 30456273]; H4C5 (IntAct) [PMID 30456273]; H4C6 (IntAct) [PMID 30456273]; H4C8 (IntAct) [PMID 30456273]; H4C9 (IntAct) [PMID 30456273]; HRNR (IntAct) [PMID 30456273]; HSPB1 (IntAct) [PMID 30456273]; IGKC (IntAct) [PMID 30456273]; KIFC2 (IntAct) [PMID 30456273]; KPRP (IntAct) [PMID 30456273]; KRT80 (IntAct) [PMID 30456273]; LGALS7 (IntAct) [PMID 30456273]; LGALS7B (IntAct) [PMID 30456273]; LYZ (IntAct) [PMID 30456273]; MAST1 (IntAct/BioGRID) [PMID 21163940]; MUCL1 (IntAct) [PMID 30456273]; POTEF (IntAct) [PMID 30456273]; PRDX1 (IntAct) [PMID 30456273]; SBSN (IntAct) [PMID 30456273]; SEMG1 (IntAct) [PMID 30456273]; SERPINB3 (IntAct) [PMID 30456273]; SERPINB4 (IntAct) [PMID 30456273]; SFN (IntAct) [PMID 30456273]; STATH (IntAct) [PMID 30456273]; TPI1 (IntAct) [PMID 30456273].
RNLS interacts with TUBB2A (IntAct) [PMID 30456273]; YWHAZ (IntAct) [PMID 30456273].